# PMC4820104-pone.0152929.s013.docx-0-NR5A2 NR5A2

Organism: Homo sapiens
Source: Enrichr library Rummagene transcription factors
Set type: gene sets mined from supplementary tables of open-access papers
Resource: https://rummagene.com/

Genes (25):
OGG1, PARP1, PAX3, PAX6, PBX1, PCBP1, PCBP2, PDGFB, PGR, PITX2, POLB, POLH, POLI, POLK, POLL, POLM, POT1, POU2AF1, POU2F1, POU6F1, PUF60, RARA, RBPJ, RECQL, RELA

Study: PMC4820104
